Compound: PD086059
Species: Homo sapiens
Database: Probes & Drugs

Targets (6):
- MAPK1 (mitogen-activated protein kinase 1): biochemical pActivity 5.48
- MAPK10 (mitogen-activated protein kinase 10): biochemical pActivity 6.92
- MAPK8 (mitogen-activated protein kinase 8): biochemical pActivity 8.01
- MAPK9 (mitogen-activated protein kinase 9): biochemical pActivity 7.13
- PRKD3 (protein kinase D3): biochemical pActivity 5.1
- PRKD2 (protein kinase D2): biochemical pActivity 5.29
